microRNA set: Chromosome UScaf4309
Species: Sus scrofa
Database: miEAA, miRBase Chromosomes mature

microRNAs (1):
ssc-miR-10383
